# positive regulation of synapse maturation (GO:0090129)

Organism: Homo sapiens
Source: miEAA, GO Annotations indirect mature

microRNAs (229):
hsa-miR-32-5p, hsa-miR-6878-5p, hsa-miR-6786-5p, hsa-miR-376c-5p, hsa-miR-363-5p, hsa-miR-675-3p, hsa-miR-6860, hsa-miR-3125, hsa-miR-3667-5p, hsa-miR-7155-5p, hsa-miR-183-5p, hsa-miR-1249-5p, hsa-miR-8065, hsa-miR-196a-5p, hsa-miR-4757-5p, hsa-miR-27b-3p, hsa-miR-4713-5p, hsa-miR-1537-5p, hsa-miR-4650-3p, hsa-miR-18a-3p, hsa-miR-1229-5p, hsa-miR-3149, hsa-miR-1343-5p, hsa-miR-3194-3p, hsa-miR-4739,
hsa-miR-6763-5p, hsa-miR-3191-3p, hsa-miR-6805-5p, hsa-miR-2277-5p, hsa-miR-1247-3p, hsa-miR-6784-5p, hsa-miR-30c-1-3p, hsa-miR-637, hsa-miR-149-3p, hsa-miR-3154, hsa-miR-6788-5p, hsa-miR-6847-5p, hsa-miR-8056, hsa-miR-3616-3p, hsa-miR-4436b-3p, hsa-miR-1587, hsa-miR-5001-5p, hsa-miR-4651, hsa-miR-4728-5p, hsa-miR-6128, hsa-miR-4524a-3p, hsa-miR-6745, hsa-miR-92a-3p, hsa-miR-6883-5p, hsa-miR-3180,
hsa-miR-6504-5p, hsa-miR-6816-5p, hsa-miR-6870-5p, hsa-miR-663a, hsa-miR-4650-5p, hsa-miR-6805-3p, hsa-miR-331-3p, hsa-miR-6755-5p, hsa-miR-8089, hsa-miR-548z, hsa-miR-5196-5p, hsa-miR-4795-5p, hsa-miR-324-5p, hsa-miR-7843-5p, hsa-miR-1207-5p, hsa-miR-7110-5p, hsa-miR-34a-5p, hsa-miR-6731-5p, hsa-miR-3907, hsa-miR-330-5p, hsa-miR-4756-5p, hsa-miR-5189-5p, hsa-miR-4690-3p, hsa-miR-6785-5p, hsa-let-7b-5p,
hsa-miR-6885-5p, hsa-miR-4715-5p, hsa-miR-3132, hsa-miR-548h-3p, hsa-miR-6867-5p, hsa-miR-449b-5p, hsa-miR-4498, hsa-miR-6754-5p, hsa-miR-939-5p, hsa-miR-328-5p, hsa-miR-7111-5p, hsa-miR-6787-5p, hsa-miR-5698, hsa-miR-5007-5p, hsa-miR-612, hsa-miR-6858-3p, hsa-miR-5787, hsa-miR-4488, hsa-miR-1908-5p, hsa-miR-4505, hsa-miR-4656, hsa-miR-449a, hsa-miR-4675, hsa-miR-5685, hsa-miR-103a-3p,
hsa-miR-4697-5p, hsa-miR-4524b-3p, hsa-miR-128-1-5p, hsa-miR-18a-5p, hsa-miR-376b-5p, hsa-miR-338-3p, hsa-miR-4752, hsa-miR-30c-2-3p, hsa-miR-10a-5p, hsa-miR-6769b-5p, hsa-miR-6859-5p, hsa-miR-6888-5p, hsa-miR-4667-5p, hsa-miR-23b-3p, hsa-miR-186-5p, hsa-miR-6732-5p, hsa-miR-6781-5p, hsa-miR-548d-3p, hsa-miR-1237-5p, hsa-miR-608, hsa-miR-1233-5p, hsa-miR-197-5p, hsa-miR-5088-3p, hsa-miR-6810-5p, hsa-miR-762,
hsa-miR-6825-5p, hsa-miR-4307, hsa-miR-4467, hsa-miR-574-5p, hsa-miR-548ac, hsa-miR-16-5p, hsa-miR-6795-5p, hsa-miR-6769a-5p, hsa-miR-6756-5p, hsa-miR-129-5p, hsa-miR-326, hsa-miR-3175, hsa-miR-3620-5p, hsa-miR-4731-5p, hsa-miR-6748-5p, hsa-miR-92a-2-5p, hsa-miR-3150a-3p, hsa-miR-4747-5p, hsa-miR-3179, hsa-miR-548as-3p, hsa-miR-188-5p, hsa-miR-4763-3p, hsa-miR-6775-5p, hsa-miR-941, hsa-miR-1285-3p,
hsa-miR-6842-5p, hsa-miR-875-3p, hsa-miR-4270, hsa-miR-8068, hsa-miR-1321, hsa-miR-3691-5p, hsa-miR-1293, hsa-miR-30a-5p, hsa-miR-193b-3p, hsa-miR-335-5p, hsa-miR-6752-5p, hsa-miR-4723-5p, hsa-miR-4441, hsa-miR-513a-5p, hsa-miR-1299, hsa-miR-3194-5p, hsa-miR-128-3p, hsa-miR-5693, hsa-miR-6842-3p, hsa-miR-6818-5p, hsa-miR-3943, hsa-miR-7109-5p, hsa-miR-3916, hsa-miR-4430, hsa-miR-302a-5p,
hsa-miR-4676-5p, hsa-miR-3144-5p, hsa-miR-34c-5p, hsa-miR-6721-5p, hsa-miR-3064-5p, hsa-miR-138-5p, hsa-miR-192-5p, hsa-miR-766-5p, hsa-miR-4700-5p, hsa-miR-744-5p, hsa-miR-4741, hsa-miR-4483, hsa-miR-6778-5p, hsa-miR-3196, hsa-miR-328-3p, hsa-miR-4652-5p, hsa-miR-9500, hsa-miR-4716-3p, hsa-miR-297, hsa-miR-498-5p, hsa-miR-93-3p, hsa-miR-6797-5p, hsa-miR-6735-5p, hsa-miR-3652, hsa-miR-5691,
hsa-miR-215-5p, hsa-miR-92b-3p, hsa-miR-4492, hsa-miR-4257, hsa-miR-616-5p, hsa-miR-8085, hsa-miR-6744-3p, hsa-miR-6794-5p, hsa-miR-6829-5p, hsa-miR-4496, hsa-miR-5192, hsa-miR-491-5p, hsa-miR-128-2-5p, hsa-miR-3202, hsa-miR-548bb-3p, hsa-miR-575, hsa-miR-140-3p, hsa-miR-4320, hsa-miR-6887-5p, hsa-miR-4632-5p, hsa-miR-7114-5p, hsa-miR-3187-5p, hsa-miR-27a-3p, hsa-miR-3180-3p, hsa-miR-6879-5p,
hsa-miR-629-3p, hsa-miR-567, hsa-miR-6766-5p, hsa-miR-5090
